Gene set: GOBP_TISSUE_MIGRATION
Species: Mus musculus
Database: MSigDB 2026.2.Mm, GO biological process
Description: tissue migration
Exact source: GO:0090130

Members (107):
- Kank2 (KN motif and ankyrin repeat domains 2)
- Jun (Jun proto-oncogene, AP-1 transcription factor subunit)
- Zeb2 (zinc finger E-box binding homeobox 2)
- Fat2 (FAT atypical cadherin 2)
- Pfn2 (profilin 2)
- Daam2 (dishevelled associated activator of morphogenesis 2)
- T (brachyury, T-box transcription factor T)
- Wdpcp (WD repeat containing planar cell polarity effector)
- Rreb1 (ras responsive element binding protein 1)
- Rab25 (RAB25, member RAS oncogene family)
- Ppm1f (protein phosphatase 1F (PP2C domain containing))
- Ptpn23 (protein tyrosine phosphatase, non-receptor type 23)
- Bmpr2 (bone morphogenetic protein receptor type 2)
- Rab11a (RAB11A, member RAS oncogene family)
- Vim (vimentin)
- Map4k4 (mitogen-activated protein kinase kinase kinase kinase 4)
- Marveld3 (MARVEL (membrane-associating) domain containing 3)
- Macf1 (microtubule-actin crosslinking factor 1)
- Grhl2 (grainyhead like transcription factor 2)
- Fgf10 (fibroblast growth factor 10)
- Fermt1 (fermitin family member 1)
- Insl3 (insulin-like 3)
- Coro1c (coronin, actin binding protein 1C)
- Sdc2 (syndecan 2)
- Clasp2 (CLIP associating protein 2)
- Eppk1 (epiplakin 1)
- Mapre2 (microtubule-associated protein, RP/EB family, member 2)
- Nanos1 (nanos C2HC-type zinc finger 1)
- Ptprr (protein tyrosine phosphatase receptor type R)
- Tgfbr3 (transforming growth factor, beta receptor III)
- Rock1 (Rho-associated coiled-coil containing protein kinase 1)
- Pfn1 (profilin 1)
- Arsb (arylsulfatase B)
- Tacstd2 (tumor-associated calcium signal transducer 2)
- Ptpn11 (protein tyrosine phosphatase, non-receptor type 11)
- Acta1 (actin alpha 1, skeletal muscle)
- Ifng (interferon gamma)
- Il4 (interleukin 4)
- Prkce (protein kinase C, epsilon)
- Kank1 (KN motif and ankyrin repeat domains 1)
- Gab2 (growth factor receptor bound protein 2-associated protein 2)
- Actg2 (actin, gamma 2, smooth muscle, enteric)
- Serpine1 (serine (or cysteine) peptidase inhibitor, clade E, member 1)
- Dock1 (dedicator of cytokinesis 1)
- Tmigd1 (transmembrane and immunoglobulin domain containing 1)
- Plcg1 (phospholipase C, gamma 1)
- Scrib (scribbled planar cell polarity)
- Vil1 (villin 1)
- Tac1 (tachykinin 1)
- Rtn4 (reticulon 4)
- Pkn2 (protein kinase N2)
- Lrg1 (leucine-rich alpha-2-glycoprotein 1)
- Aqp1 (aquaporin 1)
- Src (src proto-oncogene, non-receptor tyrosine kinase)
- Tgfbr2 (transforming growth factor, beta receptor II)
- Tesk1 (testis specific protein kinase 1)
- Iqsec1 (IQ motif and Sec7 domain 1)
- Ccr6 (C-C motif chemokine receptor 6)
- Smad4 (SMAD family member 4)
- Cd63 (CD63 antigen)
- Itga3 (integrin alpha 3)
- Epb41l5 (erythrocyte membrane protein band 4.1 like 5)
- Foxf1 (forkhead box F1)
- Capn7 (calpain 7)
- Itga2 (integrin alpha 2)
- Hdac6 (histone deacetylase 6)
- Fgf8 (fibroblast growth factor 8)
- Fgf7 (fibroblast growth factor 7)
- Pten (phosphatase and tensin homolog)
- Pkn1 (protein kinase N1)
- Glipr2 (GLI pathogenesis-related 2)
- Hbegf (heparin-binding EGF-like growth factor)
- Ppard (peroxisome proliferator activator receptor delta)
- Dock5 (dedicator of cytokinesis 5)
- Ptprg (protein tyrosine phosphatase receptor type G)
- Actc1 (actin, alpha, cardiac muscle 1)
- Plcg2 (phospholipase C, gamma 2)
- Hif1a (hypoxia inducible factor 1, alpha subunit)
- Has2 (hyaluronan synthase 2)
- Adipor1 (adiponectin receptor 1)
- Dusp10 (dual specificity phosphatase 10)
- Clasp1 (CLIP associating protein 1)
- Adam9 (ADAM metallopeptidase domain 9)
- Enpp2 (ectonucleotide pyrophosphatase/phosphodiesterase 2)
- Krt16 (keratin 16)
- Mtor (mechanistic target of rapamycin kinase)
- Ptk2 (PTK2 protein tyrosine kinase 2)
- Mcc (mutated in colorectal cancers)
- Epb41l4b (erythrocyte membrane protein band 4.1 like 4b)
- Pkn3 (protein kinase N3)
- Mmp9 (matrix metallopeptidase 9)
- Actn4 (actinin alpha 4)
- Kit (Kit proto-oncogene receptor tyrosine kinase)
- Dab2ip (disabled 2 interacting protein)
- Tgfb2 (transforming growth factor, beta 2)
- Ltb4r2 (leukotriene B4 receptor 2)
- Anln (anillin, actin binding protein)
- Acta2 (actin alpha 2, smooth muscle, aorta)
- Apela (apelin receptor early endogenous ligand)
- Tacr1 (tachykinin receptor 1)
- Ctsh (cathepsin H)
- Sash1 (SAM and SH3 domain containing 1)
- Arf6 (ARF GTPase 6)
- Krt2 (keratin 2)
- Evl (Ena-vasodilator stimulated phosphoprotein)
- Sox9 (SRY (sex determining region Y)-box 9)
- Sema3a (sema domain, immunoglobulin domain (Ig), short basic domain, secreted, (semaphorin) 3A)
